# synaptic receptor adaptor activity

Organism: Rattus norvegicus
Source: Gene Ontology annotations
Aspect: molecular function
Evidence codes: IBA biological aspect of ancestor; IDA direct assay; IEA electronic annotation; ISO sequence orthology

The binding activity of a molecule that provides a physical support bridging a synaptic signaling receptor and a downstream signaling molecule.

Genes annotated directly (3):
- Homer2 (homer scaffold protein 2): enables, ISO
- Shank1 (SH3 and multiple ankyrin repeat domains 1): enables, IDA PMID:10433269; IBA; IEA; ISO
- Shank3 (SH3 and multiple ankyrin repeat domains 3): enables, IDA PMID:10433269; IBA; IEA

Identifier: GO:0030160
Parent terms: is a signaling receptor complex adaptor activity
